vesicle cytoskeletal trafficking
Sus scrofa, Gene Ontology annotations

The directed movement of a vesicle along a cytoskeletal fiber such as a microtubule or and actin filament, mediated by motor proteins.

Identifier: GO:0099518
Synonyms: cytoskeletal fiber-based vesicle localization; vesicle cytoskeletal transport
Parent terms: is a cytoskeleton-dependent intracellular transport; is a establishment of vesicle localization
Child terms with annotated genes: vesicle transport along actin filament (1); vesicle transport along microtubule (27); synaptic vesicle cytoskeletal transport (11); dense core granule cytoskeletal transport (2)
Aspect: biological process
Evidence codes: IBA biological aspect of ancestor

Genes annotated directly (2):
- CCDC186 (coiled-coil domain containing 186): involved in, IBA
- F1RZ35: involved in, IBA

Further genes annotated to more specific terms (29):
- MYO5A (myosin VA)
- AP3D1 (adaptor related protein complex 3 subunit delta 1)
- BICDL1 (BICD family like cargo adaptor 1)
- HTT (huntingtin)
- SNAPIN (SNAP associated protein)
- KIF5C (kinesin family member 5C)
- KIF5B (kinesin family member 5B)
- BLOC1S1 (biogenesis of lysosomal organelles complex 1 subunit 1)
- FYCO1 (FYVE and coiled-coil domain autophagy adaptor 1)
- PPFIA2 (PTPRF interacting protein alpha 2)
- HAP1 (huntingtin associated protein 1)
- BICDL2 (BICD family like cargo adaptor 2)
- TRAK2 (trafficking kinesin protein 2)
- BLOC1S3 (biogenesis of lysosomal organelles complex 1 subunit 3)
- KIF1C (kinesin family member 1C)
- BLOC1S4 (biogenesis of lysosomal organelles complex 1 subunit 4)
- TRIM46 (tripartite motif containing 46)
- DTNBP1 (dystrobrevin binding protein 1)
- DYNC1I1 (dynein cytoplasmic 1 intermediate chain 1)
- CLN3 (CLN3 lysosomal/endosomal transmembrane protein, battenin)
- KIFC2 (kinesin family member C2)
- VAMP7 (vesicle associated membrane protein 7)
- RAB1A (RAB1A, member RAS oncogene family)
- BLOC1S5 (biogenesis of lysosomal organelles complex 1 subunit 5)
- AP3B1 (adaptor related protein complex 3 subunit beta 1)
- AP3S2 (adaptor related protein complex 3 subunit sigma 2)
- A0A287AYW1
- KIF16B (kinesin family member 16B)
- BLOC1S2 (biogenesis of lysosomal organelles complex 1 subunit 2)
